cecum adenocarcinoma
Homo sapiens, Harmonizome dataset DISEASES Text-mining Gene-Disease Association Evidence Scores

A cecum carcinoma that derives_from epithelial cells of glandular origin. (Human Disease Ontology, DOID_3039)

Set type: disease
Association: gene-disease associations from automated text-mining of biomedical literature
Measurement: association by text-mining

Genes (12):
- RNGTT (RNA guanylyltransferase and 5'-phosphatase)
- CDX2 (caudal type homeobox 2)
- CHGA (chromogranin A)
- KRT7 (keratin 7)
- MSH2 (mutS homolog 2)
- MLH1 (mutL homolog 1)
- B2M (beta-2-microglobulin)
- FGF2 (fibroblast growth factor 2)
- SMUG1 (single-strand-selective monofunctional uracil-DNA glycosylase 1)
- NRAS (NRAS proto-oncogene, GTPase)
- KRAS (KRas proto-oncogene, GTPase)
- HRAS (HRas proto-oncogene, GTPase)
